CLDN8 (Homo sapiens): relations recorded in curated interaction databases

CLDN8 interacts with ADAM32 (IntAct/BioGRID) [PMID 32296183]; ARL13B (IntAct/BioGRID) [PMID 32296183]; CLEC17A (IntAct/BioGRID) [PMID 32296183]; ERGIC3 (IntAct/BioGRID) [PMID 32296183]; KASH5 (IntAct/BioGRID) [PMID 25416956]; KLHL3 (BioGRID) [PMID 25831548]; OPRM1 (IntAct/BioGRID) [PMID 32296183]; PKMYT1 (IntAct/BioGRID) [PMID 32296183]; SMIM3 (IntAct/BioGRID) [PMID 32296183]; SYNE4 (IntAct/BioGRID) [PMID 25416956]; TJP1 (BioGRID/HPRD) [PMID 10601346, 31262043]; TMEM80 (IntAct/BioGRID) [PMID 32296183]; TRARG1 (BioGRID) [PMID 32296183].